RNF43
Homo sapiens, Harmonizome dataset Pathway Commons Protein-Protein Interactions

ring finger protein 43. The protein encoded by this gene is a RING-type E3 ubiquitin ligase and is predicted to contain a transmembrane domain, a protease-associated domain, an ectodomain, and a cytoplasmic RING domain. This protein is thought to negatively regulate Wnt signaling, and expression of this gene results in an increase in ubiquitination of frizzled receptors, an alteration in their subcellular distribution, resulting in reduced surface levels of these receptors. Mutations in this gene have been reported in multiple tumor cells, including colorectal and endometrial cancers. Alternative splicing results in multiple transcript variants encoding different isoforms. [provided by RefSeq, Mar 2015] (NCBI Entrez Gene Database, 54894)

Link: http://www.ncbi.nlm.nih.gov/gene/54894
Set type: interacting protein
Association: protein-protein associations from low-throughput or high-throughput protein-protein interaction data
Measurement: association by data aggregation

Genes (26):
AKAP8L, FZD4, FZD5, FZD6, FZD8, HECW1, KDM5B, LGR4, LGR5, LGR6, NONO, RSPO1, RSPO2, RSPO3, RSPO4, SFPQ, TP53, UBB, UBC, UBE2D1, UBE2D2, UBE2D3, UBE2D4, UBE2E1, UBE2E3,
UBE2N
